decreased activated sperm motility
Mus musculus, Mouse Genome Informatics, Mammalian Phenotype annotations of single-gene genotypes

loss or reduction of the activated type of sperm mobility, resulting in immotile sperm that are generally unable to reach the uterotubal junction; decreases in activated sperm motility may result in reduced male fertility

Identifier: MP:0009280
Synonyms: impaired activated sperm motility; reduced activated sperm motility
Parent terms: is a asthenozoospermia; is a abnormal activated sperm motility

Genes whose perturbation gives this phenotype (9):
- Akap4 (A kinase anchor protein 4): Akap4<tm1Eddy>/Y PMID:12167408
- Cabyr (calcium binding tyrosine phosphorylation regulated): Cabyr<em1Osb>/Cabyr<em1Osb> PMID:27802166
- Agtpbp1 (ATP/GTP binding protein 1): Agtpbp1<m2Btlr>/Agtpbp1<m2Btlr>
- Ano5 (anoctamin 5): Ano5<tm1.2Naga>/Ano5<tm1.2Naga> PMID:26667038
- Spag9 (sperm associated antigen 9): Spag9<m1Btlr>/Spag9<m1Btlr>
- Pla2g3 (phospholipase A2, group III): Pla2g3<tm1Murm>/Pla2g3<tm1Murm> PMID:20424323; Pla2g3<tm1Murm>/Pla2g3<+> PMID:20424323
- Garin1b (golgi associated RAB2 interactor 1B): Garin1b<em1Osb>/Garin1b<em1Osb> PMID:34714330
- Fsip2 (fibrous sheath-interacting protein 2): Fsip2<em1Nali>/Fsip2<em1Nali> PMID:34125190
- Tssk4 (testis-specific serine kinase 4): Tssk4<tm1.1Lgyu>/Tssk4<tm1.1Lgyu> PMID:25361759
